Organism: Caenorhabditis elegans
Source: Gene Ontology annotations
Aspect: biological process
Evidence codes: IBA biological aspect of ancestor; IDA direct assay; IEA electronic annotation; IMP mutant phenotype; ISS sequence or structural similarity; NAS non-traceable author statement

Genes annotated directly (22):
- ifta-1 (Anaphase-promoting complex subunit 4-like WD40 domain-containing protein): involved in, IDA PMID:17021254
- osm-6: involved in, NAS PMID:28479320; IBA
- ifta-2: involved in, NAS PMID:28479320
- dyf-11 (TRAF3-interacting protein 1): involved in, IMP PMID:18369462; NAS PMID:28479320; IBA
- dyf-6: involved in, IDA PMID:16648645; NAS PMID:28479320; IEA; IBA
- dyf-3 (Clusterin-associated protein 1 homolog): involved in, NAS PMID:28479320
- osm-3 (Osmotic avoidance abnormal protein 3): involved in, IDA PMID:27623382
- dyf-1 (Tetratricopeptide repeat protein 30 homolog): involved in, IMP PMID:16049494; NAS PMID:28479320; IBA
- che-13: involved in, NAS PMID:28479320; IBA
- osm-1: involved in, NAS PMID:28479320; IBA
- F52B5.2 (Protein kinase domain-containing protein): involved in, IBA
- bbs-8 (Tetratricopeptide repeat protein 8): involved in, IMP PMID:15231740
- che-11 (WD_REPEATS_REGION domain-containing protein): involved in, ISS PMID:14982934
- ift-81: involved in, IMP PMID:17535250; NAS PMID:28479320; IEA; IBA
- osm-5: involved in, NAS PMID:28479320; IBA
- dyf-5 (Serine/threonine-protein kinase dyf-5): involved in, IDA PMID:17420466; IBA
- dyf-13: involved in, NAS PMID:28479320
- arl-13 (ADP-ribosylation factor-like protein 13B): involved in, IMP PMID:20231383; IMP PMID:20530210
- ift-20: involved in, NAS PMID:28479320
- dyf-2 (WD repeat-containing protein dyf-2): involved in, IDA PMID:16957054
- ift-74: involved in, IMP PMID:17535250; NAS PMID:28479320; IEA
- osm-12 (BBSome complex member bbs-7): involved in, IMP PMID:15231740; IMP PMID:17000880

Complexes and other annotated entities (1):
- Intraflagellar transport complex B: involved in, NAS PMID:28479320

Further genes annotated to more specific terms (9):
bbs-1, che-3, daf-10, ift-139, ift-43, kap-1, klp-11, klp-20, xbx-1

GO term: intraciliary transport
The bidirectional movement of large protein complexes along microtubules within a cilium, mediated by motor proteins.
Identifier: GO:0042073
Synonyms: intraflagellar transport; intraflagellar transport involved in cilium organization; intraflagellar transport involved in microtubule-based flagellum organisation
Parent terms: is a transport along microtubule; part of cilium organization
Child terms with annotated genes: intraciliary anterograde transport (7); intraciliary retrograde transport (10); intraciliary transport involved in cilium assembly (3)
